Disease: mitochondrial trifunctional protein deficiency 1
Species: Rattus norvegicus
Database: Alliance of Genome Resources disease annotations
Description: A mitochondrial trifunctional protein deficiency that has material basis in homozygous or compound heterozygous mutation in the HADHA gene, the alpha subunit of the mitochondrial trifunctional protein, on chromosome 2p23.3.The mutation affects enzyme activity due to a deficiency in all three catalytic activities of the mitochondrial trifunctional protein.
Identifier: DOID:0070619
Synonyms: MTPD1; trifunctional protein deficiency, type 1
Parent terms: is a mitochondrial trifunctional protein deficiency
Evidence codes: IEA electronic annotation

Associated genes (1):
- Hadha (hydroxyacyl-CoA dehydrogenase trifunctional multienzyme complex subunit alpha): implicated via orthology, IEA based on HADHA (Hsa)
